Disease: cholesterol ester storage disease
Species: Caenorhabditis elegans
Database: Alliance of Genome Resources disease annotations
Description: A lysosomal acid lipase deficiency characterized by onset in childhood or later of progressive accumulation of cholesteryl esters and triglycerides primarily in the liver and spleen.
Identifier: DOID:14502
Synonyms: cholesteryl ester storage disease; partial cholesterol ester hydrolase deficiency; partial LAL deficiency; partial LIPA deficiency; partial lysosomal acid lipase deficiency
Parent terms: is a lysosomal acid lipase deficiency
Evidence codes: IEA electronic annotation

Associated genes (2):
- tspo-1 (TspO/MBR family protein): implicated via orthology, IEA based on Tspo (Rno)
- lipl-3 (Lipase lipl-3): implicated via orthology, IEA based on LIPA (Hsa)
